# regulation of TORC2 signaling

Organism: Homo sapiens
Source: Harmonizome dataset GO Biological Process Annotations 2023
Set type: biological process
Association: gene-biological process associations from curated gene annotations
Measurement: association by literature curation

Genes (7):
- USP9X (ubiquitin specific peptidase 9 X-linked)
- DEPTOR (DEP domain containing MTOR interacting protein)
- NCKAP1L (NCK associated protein 1 like)
- SIK3 (SIK family kinase 3)
- OTUD5 (OTU deubiquitinase 5)
- TELO2 (telomere maintenance 2)
- PIH1D1 (PIH1 domain containing 1)

Link: http://amigo.geneontology.org/amigo/term/GO_1903939
